post-translational protein targeting to membrane, translocation
Mus musculus, Gene Ontology annotations

The process in which a protein translocates through the ER membrane posttranslationally.

Identifier: GO:0031204
Synonyms: posttranslational protein membrane targeting, translocation; posttranslational protein targeting to membrane, translocation; protein translocation during posttranslational protein targeting to membrane
Parent terms: is a intracellular protein transmembrane transport; part of post-translational protein targeting to endoplasmic reticulum membrane
Aspect: biological process
Evidence codes: IBA biological aspect of ancestor; IEA electronic annotation; IMP mutant phenotype; ISO sequence orthology; ISS sequence or structural similarity

Genes annotated directly (8):
- Glp1r (glucagon-like peptide 1 receptor): acts upstream of or within, IMP (has input Rapgef4) PMID:23542788
- Hspa5 (heat shock protein family A (Hsp70) member 5): involved in, ISS; IEA; ISO
- Sec61a1 (SEC61 translocon subunit alpha 1): involved in, ISS; IBA; IEA; ISO
- Sec61a2 (SEC61 translocon subunit alpha 2): involved in, IBA
- Sec61b (SEC61 translocon subunit beta): involved in, IBA
- Sec61g (SEC61 translocon subunit gamma): involved in, IBA
- Sec62 (SEC62 homolog, preprotein translocation): involved in, ISS; IBA; IEA; ISO
- Sec63 (SEC63 homolog, protein translocation regulator): involved in, ISS; IEA; ISO
